Gene list: PMC11053446__F10
Species: Homo sapiens
Database: Harmonizome dataset PFOCR Pathway Figure Associations 2024
Description: KEGG pathway analysis for DE mRNAs in tracheal tissues from chickens infected with IBV DMV/1639 or IBV Mass41 (Pathway Figure Optical Character Recognition, )
Study: PMC11053446
Link: https://pfocr.wikipathways.org/figures/PMC11053446__F10.html
Set type: pathway
Association: protein-pathway associations extracted from figures in published literature
Measurement: association by literature curation

Genes (24):
CD14, CD40, CD80, CPO, CTRL, CTSK, FADD, IRF3, IRF9, LBP, MYD88, NEB, PDC, RAC1, TAB2, TIRAP, TLR2, TLR3, TLR6, TLR9, TOLLIP, TRAF3, TRAF6, TYK2
